structural constituent of muscle
Rattus norvegicus, Gene Ontology annotations

The action of a molecule that contributes to the structural integrity of a muscle fiber.

Identifier: GO:0008307
Parent terms: is a structural molecule activity
Aspect: molecular function
Evidence codes: IBA biological aspect of ancestor; IEA electronic annotation; ISO sequence orthology; ISS sequence or structural similarity; NAS non-traceable author statement; TAS traceable author statement

Genes annotated directly (13):
- Myl6 (myosin light chain 6): enables, TAS PMID:2304459; ISS; ISO
- Dag1 (dystroglycan 1): enables, IEA; ISO
- Csrp3 (cysteine and glycine rich protein 3): enables, IBA; ISO
- LOC102551071 (myosin light polypeptide 6-like): enables, TAS PMID:2304459; ISS; ISO
- Myl1 (myosin, light chain 1): enables, ISS; IBA; ISO
- Krt19 (keratin 19): enables, ISS; IEA; ISO
- Synm (synemin): enables, IEA; IBA; ISO
- Jph1 (junctophilin 1): enables, IEA; ISO
- Myh11 (myosin heavy chain 11): enables, NAS PMID:7684561; ISO
- Dmd (dystrophin): enables, IEA; ISO
- Myl6l2 (myosin light chain 6 like 2): enables, TAS PMID:2304459; ISS; IBA; ISO
- Mybpc3 (myosin binding protein C3): enables, IBA; ISO
- Myl1_v1: enables, ISS; IBA; ISO

Genes annotated directly: enables, IBA (7):
Csrp1, Csrp2, Mybpc2, Mybph, Myl6bl1, Myom1, Myom3

Genes annotated directly: enables, ISS; ISO (4):
Nexn, Myl2, Capn3, Krt18

Genes annotated directly: enables, ISO (5):
Myl11, Pdlim3, Plec, Tcap, Ttn
